PedR1-1 iModulon
Pseudomonas putida KT2440, iModulonDB, dataset precise321

Regulator: PedR1
Function: Alcohol/aromatics catabolism
Category: Carbon
Overlap with the known regulon: precision 100%, recall 6%
Method: independent component analysis of an RNA expression compendium
Expression variance explained: 0.11%

Member genes:
- PP_2673: Pentapeptide repeat family protein [Function unknown]
- qedH-I (PP_2674): quinoprotein ethanol dehydrogenase [Carbohydrate transport and metabolism]
